Gene list: supernumerary nipples
Species: Mus musculus (genes given as human orthologs)
Database: Harmonizome dataset MPO Gene-Phenotype Associations
Description: greater than the expected number of structures located on the apex of the mammary gland on the integument surface into which the lactiferous ducts open; normal female mice have five pairs of mammary glands and nipples (males have no nipples); two pairs of nipples are situated in the abdomino-inguinal region (inguinal group) and three pairs in the ventral thoracic region (pectoral or thoracic group) (Mammalian Phenotype Ontology, MP_0009723)
Link: http://www.informatics.jax.org/searches/Phat.cgi?id=MP:0009723
Set type: phenotype
Association: gene-phenotype associations from phenotyping studies of knockout mice
Measurement: association by various assays depending on phenotype

Genes (1):
- NRG3 (neuregulin 3)
